Organism: Homo sapiens
Source: Harmonizome dataset HuGE Navigator Gene-Phenotype Associations
Set type: phenotype
Association: gene-phenotype associations by automated GWAS curation
Measurement: genetic association by text-mining

Genes (78):
LRPAP1, MSH2, PIK3CA, IL6, FAS, ADRB3, DNMT3B, CASP8, KRAS, ADRB1, TP53, TNFRSF10A, ESR1, BAP1, FASLG, PGR, MYH7B, MMP9, MMP2, ERBB4, CD44, AKT1, PTGS2, GSTM1, VEGFA,
ERBB3, GSTM3, ADRA2A, APC, TLR4, BRAF, ARID1A, EGFR, RXRB, CYP17A1, GSTT1, CYP1B1, PLCE1, IDH2, IL1RN, PSCA, ERCC2, TLR2, INS, RXRA, PBRM1, GSTP1, CYP1A1, EGF, MTHFR,
CYP7A1, APOB, ESR2, ABCG8, LAPTM4B, SMARCB1, TIMP2, CR1, MMP7, NRAS, PTEN, ERBB2, IL1B, ACE, NAT2, CCR5, NR1H3, TNF, NR1H2, OGG1, XRCC1, CTNNB1, CCKAR, CETP, DCC,
IDH1, TGFB1, TIMP1

Set: Gallbladder Neoplasms
